Organism: Homo sapiens
Source: Harmonizome dataset PFOCR Pathway Figure Associations 2023
Set type: pathway

Genes (12):
HEY2, NRP1, SOX18, EPHB4, FLT4, NOTCH1, SOX7, HEY1, FOXC2, FOXC1, DAB2, NRP2

Gene list: PMC2760069__F1
Brothers and Sisters: Molecular insights into arterial-venous heterogeneity (Pathway Figure Optical Character Recognition, )
Study: PMC2760069
Link: https://pfocr.wikipathways.org/figures/PMC2760069__F1.html
